# resistance to chemicals: normal (sirolimus)

Organism: Saccharomyces cerevisiae S288C
Source: Saccharomyces Genome Database phenotype annotations

Genes whose perturbation gives this phenotype (6):
- EGO4 (Ego4p): null, classical genetics PMID:26206314
- VTC4 (Vtc4p): null, classical genetics, sirolimus is rapamycin PMID:17079729
- TEF2 (translation elongation factor EF-1 alpha): reduction of function, classical genetics PMID:28911200
- VTC2 (vacuolar transporter chaperone): null, classical genetics, sirolimus is rapamycin PMID:17079729
- VTC3 (vacuolar transporter chaperone): null, classical genetics, sirolimus is rapamycin PMID:17079729
- UTH1 (SUN family protein UTH1): null, classical genetics, sirolimus is rapamycin PMID:23910823

Parent terms: is a resistance to chemicals: normal
